# regulation of tau-protein kinase activity (GO:1902947)

Organism: Homo sapiens
Source: miEAA, GO Annotations indirect mature

microRNAs (2):
- hsa-miR-26b-5p
- hsa-miR-335-5p
